HOXB9 (homeobox B9)
Homo sapiens, ChEA3 tissue library, skin

Content: genes co-expressed with the factor in samples of this tissue

Co-expressed genes (300):
SPDYC, RP6-24A23.6, MNX1, RHOXF1P3, POU4F1, P2RX2, HMX1, E2F6P4, SHISA8, LBX1, CDX2, GBX1, IRS4, PRDM13, RADX, NKX2-5, SPINK2, AMOT, BARHL2, HOXD13, RPS2, GATA4, HEY1, RP11-345F18.1, ALKAL1,
PDX1, CRYGD, GSTM3P1, HOXA5, DHFR, IGLVIVOR22-1, ZNF768, ZNF703, UTS2R, PARP1, CYP4F32P, CALCB, CSNK1E, HOXB6, FOXC1, RPS4X, NKX3-2, CRHR1, GPC5, EPHA7, CSPG5, HES4, C19orf81, EXO1, C1QL4,
ZNF503, GDI1, BCOR, CLEC4F, RHOXF1P1, RPRM, NKX2-3, SMIM45, ZCCHC12, HAND1, ISYNA1, PDIA2, HOXB8, CKB, CIMAP1D, SLAIN1, URAD, CDC25A, H2BW1, ABCC8, RASGEF1C, HMGN1, PVALB, RAC3, SCML1,
RBBP7, GLA, CDT1, RPL39, CDC7, CBY2, SOWAHA, EMX1, NUP62CL, MAZ, CALY, ARF1, LRFN1, FOXRED2, ECEL1, RBBP4, TSC22D3, FANCI, ESX1, NKX2-2, HBQ1, FLT4, C1orf35, TAS2R2, RNF138,
ATP6V0E2, FBXL21P, SMC1A, KCNJ4, BP-2171C21.4, TMEM59L, USP1, AP000936.1, C2orf72, RBM11, TOMM20, EEF1G, PYCR2, HDAC1, FUZ, BEX2, MMD2, HOXB5, NUP133, NTMT2, ABCA3, SNAP91, PDXP, NKX2-4, MYBL2,
MDK, PNMA8A, DIPK1B, NCAPG2, NKX6-1, NT5C1A, NUP210, RPRD1A, RFC5, PAN2, HAPLN2, FAM50A, GLO1, PRPS1, HPCAL4, RNF40, DUSP9, RP11-415I12.2, ANKRD34B, PRR14, HOXD10, RPL4, GSC, NCAPD3, ADAMTS13,
PRR35, PMAIP1, B4GAT1, DONSON, ART5, HOXC4, TMEM132E, RPA2, DMRT3, EMD, DTL, HOXB3, CDK16, RRM2P3, GPC3, LA16C-60H5.7, FANCA, ASB12, DIS3, PRSS30P, RIPPLY2, TMUB1, PNCK, H1-0, PYGL,
PPP1R8, DOCK3, GPRASP2, KHDRBS1, NEFM, COQ8A, MZT1, LIG1, PHGDH, EEF2, NUP205, COL2A1, GGT7, AK2, RFC3, YARS1, WDR6, POLD1, DEAF1, SFXN1, SMTNL2, ATF4, PHF6, MCM2, REEP2,
KHK, DARS2, RPSA, FAM199X, CDKN2A, LIN9, FANCD2, EEF1A2, DHX30, HOXB4, HPRT1, SULT4A1, TBX20, ADAM11, RP11-761N21.2, DDX11, CDC45, CTB-52I2.4, RFC2, RHPN1, GFI1, HIRIP3, SLC37A4, CENPH, RPL29,
ELP1, TLX3, RPL36A, PLS3, MCM7, RECQL4, NRGN, AIFM1, MPI, CCDC117, TICRR, SHD, NKRF, ADRA2C, RP11-96J15.1, TIMELESS, SERBP1, ATPAF1, IFT27, CHTOP, IPO9, GPR27, SGSM3, HDAC6, GRK6,
PKN3, SCML2, UBE2SP2, EBF4, MRPL37, RP5-862P8.2, HAUS6, PNMT, HLTF, EPHA6, CLK2, SEPHS2, OR11H13P, MGAT3, ERFE, MPP2, VHL, MTA1, USP21, PCSK1N, NR5A1, SNRNP70, PI4KAP1, CHTF18, AGBL5,
AC060834.2, VASH1, CAND2, TAFAZZIN, KLHL14, POLE, VWA5B2, TNMD, HNRNPA1, ASF1B, VARS2, RPA1, RPL7A, NT5C3B, OLIG2, ERO1B, NBEAP3, HTATSF1, ZNF853, HOXA4, PCNA, TMEM74B, RP11-350O14.18, HIC2, CBS
